GO term: type 1 fibroblast growth factor receptor binding
Species: Bos taurus
Database: Gene Ontology annotations
Description: Binding to a type 1 fibroblast growth factor receptor (FGFR1).
Identifier: GO:0005105
Parent terms: is a fibroblast growth factor receptor binding
Aspect: molecular function
Evidence codes: IBA biological aspect of ancestor; IEA electronic annotation

Genes annotated directly (4):
- FGF18 (fibroblast growth factor 18): enables, IBA; IEA
- FGF8 (fibroblast growth factor 8): enables, IBA
- FGF23 (fibroblast growth factor 23): enables, IBA; IEA
- FGF17 (fibroblast growth factor 17): enables, IBA; IEA
